Gene set: SW-48_cell
Species: Homo sapiens
Database: Enrichr library Jensen TISSUES
Set type: genes or proteins expressed in a tissue or cell type
Resource: http://tissues.jensenlab.org/

Genes (9):
CDK2AP1 TGIF2LX EPDR1 SAMD14 HSA-MIR-1288-3P UBE2Q2 SLC25A22 MS4A12 ZNF518B
